Organism: Homo sapiens
Source: Harmonizome dataset GO Biological Process Annotations 2025
Set type: biological process
Association: gene-biological process associations from curated gene annotations
Measurement: association by literature curation

Genes (19):
- BMP2 (bone morphogenetic protein 2)
- BMP4 (bone morphogenetic protein 4)
- BMP7 (bone morphogenetic protein 7)
- BMPR2 (bone morphogenetic protein receptor type 2)
- CRELD1 (CRELD disulfide isomerase 1)
- DKK1 (dickkopf Wnt signaling pathway inhibitor 1)
- FGFR2 (fibroblast growth factor receptor 2)
- FOXF1 (forkhead box F1)
- GATA4 (GATA binding protein 4)
- HMGA2 (high mobility group AT-hook 2)
- ISL1 (ISL LIM homeobox 1)
- MEOX1 (mesenchyme homeobox 1)
- MESP1 (mesoderm posterior bHLH transcription factor 1)
- PRKD2 (protein kinase D2)
- SFRP2 (secreted frizzled related protein 2)
- SOX4 (SRY-box transcription factor 4)
- TGFBR1 (transforming growth factor beta receptor 1)
- WNT11 (Wnt family member 11)
- ZFP64 (ZFP64 zinc finger protein)

Set: mesenchyme development
The process whose specific outcome is the progression of a mesenchymal tissue over time, from its formation to the mature structure. A mesenchymal tissue is made up of loosely packed stellate cells. (Gene Ontology, GO_0060485)
Link: http://amigo.geneontology.org/amigo/term/GO:0060485
